Organism: Saccharomyces cerevisiae S288C
Source: Saccharomyces Genome Database phenotype annotations

Genes whose perturbation gives this phenotype (1):
- TSA1 (thioredoxin peroxidase TSA1): null, classical genetics PMID:10681558

Phenotype: oxidative stress resistance: increased (4-nitroquinoline N-oxide)
Parent terms: is a oxidative stress resistance: increased
